Organism: Homo sapiens
Source: GeneSigDB
Tissue: Ovarian
Study organism: Human
Platform: affy_U133A
Source paper: PMID 14996724, Table1Up1

Genes (22):
- C3 (complement C3)
- CCL2 (C-C motif chemokine ligand 2)
- CXCL1 (C-X-C motif chemokine ligand 1)
- CXCL2 (C-X-C motif chemokine ligand 2)
- CXCL6 (C-X-C motif chemokine ligand 6)
- CXCL8 (C-X-C motif chemokine ligand 8)
- DUSP6 (dual specificity phosphatase 6)
- ESM1 (endothelial cell specific molecule 1)
- IL11 (interleukin 11)
- IL1A (interleukin 1 alpha)
- IL1B (interleukin 1 beta)
- IL6 (interleukin 6)
- MMP1 (matrix metallopeptidase 1)
- NAMPT (nicotinamide phosphoribosyltransferase)
- PTGS2 (prostaglandin-endoperoxide synthase 2)
- SCG5 (secretogranin V)
- SERPINB2 (serpin family B member 2)
- SOD2 (superoxide dismutase 2)
- TFPI2 (tissue factor pathway inhibitor 2)
- TIMP3 (TIMP metallopeptidase inhibitor 3)
- TMEM184B (transmembrane protein 184B)
- VCAM1 (vascular cell adhesion molecule 1)

Signature: Ovarian_Liu04_23genes
Table 1 Summary of genes up-regulated by HRASV12 or KRASV12 transfection^a The values given represent fold of increases (or decreases  designated as -) in gene expression induced by HRASV12 or KRASV12 transformation as compared with those in immortalized control cells at least 2.5-fold difference in at least 3 of the 6 cell line
